# regulation of calcium-mediated signaling

Organism: Sus scrofa
Source: Gene Ontology annotations
Aspect: biological process
Evidence codes: IBA biological aspect of ancestor; IEA electronic annotation; ISS sequence or structural similarity

Any process that modulates the frequency, rate or extent of calcium-mediated signaling, the process in which a cell uses calcium ions to convert an extracellular signal into a response.

Genes annotated directly (6):
- BST1 (bone marrow stromal cell antigen 1): involved in, IEA
- CMKLR1 (chemerin chemokine-like receptor 1): involved in, ISS; IBA; IEA
- GBP1 (guanylate binding protein 1): involved in, IEA
- RGN (regucalcin): involved in, IBA
- SELENOK (selenoprotein K): involved in, IBA; IEA
- TMBIM4 (transmembrane BAX inhibitor motif containing 4): involved in, IEA

Further genes annotated to more specific terms (44):
- ACTN3 (actinin alpha 3)
- APP (amyloid beta precursor protein)
- ATP2B4 (ATPase plasma membrane Ca2+ transporting 4)
- C10orf71
- CALCR (calcitonin receptor)
- CAMTA1 (calmodulin binding transcription activator 1)
- CCL3L1 (chemokine (C-C motif) ligand 3-like 1)
- CD22 (CD22 molecule)
- CDH13 (cadherin 13)
- CHERP (calcium homeostasis endoplasmic reticulum protein)
- CHP2 (calcineurin like EF-hand protein 2)
- CIB1 (calcium and integrin binding 1)
- DYRK2 (dual specificity tyrosine phosphorylation regulated kinase 2)
- EDN1 (endothelin 1)
- EDN2 (endothelin 2)
- EFHB (EF-hand domain family member B)
- FHL2 (four and a half LIM domains 2)
- FKBP1B (FKBP prolyl isomerase 1B)
- GPR62 (G protein-coupled receptor 62)
- GRM5 (glutamate metabotropic receptor 5)
- HAP1 (huntingtin associated protein 1)
- HOMER2 (homer scaffold protein 2)
- HOMER3 (homer scaffold protein 3)
- HTT (huntingtin)
- INPP5A (inositol polyphosphate-5-phosphatase A)
- ITPR1 (inositol 1,4,5-trisphosphate receptor type 1)
- LMCD1 (LIM and cysteine rich domains 1)
- LRRK2 (leucine rich repeat kinase 2)
- MYOZ1 (myozenin 1)
- NEUROD2 (neuronal differentiation 2)
- P2RX4 (purinergic receptor P2X 4)
- PCP4 (Purkinje cell protein 4)
- PDGFRA (platelet derived growth factor receptor alpha)
- PDGFRB (platelet derived growth factor receptor beta)
- PRNP (prion protein)
- PTBP1 (polypyrimidine tract binding protein 1)
- PTPRC (protein tyrosine phosphatase receptor type C)
- RAMP3 (receptor activity modifying protein 3)
- RCAN1 (regulator of calcineurin 1)
- SLA2 (Src like adaptor 2)
- SLC24A4 (solute carrier family 24 member 4)
- SLC9A1 (solute carrier family 9 member A1)
- SPPL3 (signal peptide peptidase like 3)
- TREM2 (triggering receptor expressed on myeloid cells 2)

Identifier: GO:0050848
Synonyms: regulation of calcium-mediated signalling
Parent terms: is a regulation of intracellular signal transduction
Regulates: regulates calcium-mediated signaling
Child terms with annotated genes: negative regulation of calcium-mediated signaling (14); positive regulation of calcium-mediated signaling (28); regulation of calcineurin-mediated signaling (18); regulation of CAMKK-AMPK signaling cascade (4)
